# Kinome_546

Organism: Homo sapiens
Source: DSigDB
Evidence: kinase inhibitor profiling, Roche panel

Targets (1):
- FLT3 (fms related receptor tyrosine kinase 3): Ki 10.0 nM
